extracellular matrix constituent secretion
Mus musculus, Gene Ontology annotations

The controlled release of molecules that form the extracellular matrix, including carbohydrates and glycoproteins by a cell.

Identifier: GO:0070278
Synonyms: ECM constituent secretion; ECM secretion
Parent terms: is a secretion by cell; part of extracellular matrix organization
Child terms with annotated genes: basement membrane constituent secretion (1)
Aspect: biological process
Evidence codes: IDA direct assay; IMP mutant phenotype; ISO sequence orthology

Genes annotated directly (5):
- Ccn2 (cellular communication network factor 2): involved in, ISO
- Creb3l1 (cAMP responsive element binding protein 3-like 1): involved in, IDA PMID:19767743
- Eng (endoglin): involved in, ISO
- Tmem38b (transmembrane protein 38B): acts upstream of or within, IMP (occurs in osteoblast; has input Collagen) PMID:27188440
- Zfp469 (zinc finger protein 469): acts upstream of or within, IMP (occurs in keratocyte; has input collagen type I trimer) PMID:34368841

Further genes annotated to more specific terms (1):
- Prickle1 (prickle planar cell polarity protein 1)
